Organism: Homo sapiens
Source: Human Phenotype Ontology gene annotations

Genes with this phenotype in their diseases (6):
- POLR1B (RNA polymerase I subunit B): Treacher-Collins syndrome (ORPHA:861, occasional); Treacher Collins syndrome 4 (OMIM:618939, 1/6)
- POLR1C (RNA polymerase I and III subunit C): Treacher-Collins syndrome (ORPHA:861, occasional)
- POLR1D (RNA polymerase I and III subunit D): Treacher-Collins syndrome (ORPHA:861, occasional)
- SF3B4 (splicing factor 3b subunit 4): Nager acrofacial dysostosis (OMIM:154400, 1/1)
- TCOF1 (treacle ribosome biogenesis factor 1): Treacher-Collins syndrome (ORPHA:861, occasional); Treacher Collins syndrome 1 (OMIM:154500, 24/49)
- TSC1 (TSC complex subunit 1): tuberous sclerosis 1 (OMIM:191100)

Phenotype: Preauricular hair displacement
An tongue-like extension of hair towards the cheeks, in which hair growth extends in front of the ear to the lateral cheekbones.
Identifier: HP:0009554
Synonyms: Hair displacement, preauricular, towards lateral cheekbone; Hair growing down to cheek; Projection of scalp hair onto lateral cheek
Parent terms: is a Abnormality of the hairline
